# Trichome

Organism: Homo sapiens
Source: Enrichr library Jensen TISSUES
Set type: genes or proteins expressed in a tissue or cell type
Resource: http://tissues.jensenlab.org/

Genes (19):
- COL27A1 (collagen type XXVII alpha 1 chain)
- AKNA (AT-hook transcription factor)
- TRABD (TraB domain containing)
- ARPC4 (actin related protein 2/3 complex subunit 4)
- TBL2 (transducin beta like 2)
- CYFIP1 (cytoplasmic FMR1 interacting protein 1)
- CASD1 (CAS1 domain sialic acid O acetyltransferase 1)
- TUBA3C (tubulin alpha 3c)
- ACTR2 (actin related protein 2)
- WAS (WASP actin nucleation promoting factor)
- CILK1 (ciliogenesis associated kinase 1)
- ABI2 (abl interactor 2)
- ARPC2 (actin related protein 2/3 complex subunit 2)
- MKS1 (MKS transition zone complex subunit 1)
- DUSP11 (dual specificity phosphatase 11)
- RNF217-AS1 (RNF217 antisense RNA 1)
- ATP11B (ATPase phospholipid transporting 11B (putative))
- CYFIP2 (cytoplasmic FMR1 interacting protein 2)
- FAR1 (fatty acyl-CoA reductase 1)
